Organism: Homo sapiens
Source: ChEA3 tissue library, brain
Content: genes co-expressed with the factor in samples of this tissue

Co-expressed genes (300):
HAT1, ETV1, MAP3K1, SOX4, PTPRZ1, SNRPGP10, BEST3, SALL3, DBI, SRGAP2C, FABP7, SLC35F1, RFTN2, KLHDC8A, TIA1, ANGPTL1, CDK6, SP8, SCGN, GAD1, TRIB2, C6orf62, ITGB8, SRGAP2B, ABCA1,
PFN2, DLX2, CRB1, DLX1, C3orf70, EYA4, SNTG1, SDCBP, DDX5, IGDCC4, ANKRD10, MAML2, ELOVL2, SEMA5A, LRRN3, NPY, SUB1, SOX9, PROX1, MIR9-1HG, ETV5, RRM1, HOPX, BCHE, BZW1,
IDH1, CDCA7L, PON2, TP53INP1, SEMA6D, PLEKHH2, ROBO1, XRCC5, ZEB1, RND3, PPP1CB, CHD9, RP11-572P18.1, CDCA7, HMGCS1, NHSL1, RBPJ, TCF4, ADAMTS3, GLCCI1, SEPTIN11, AASS, CCND2, MARCKS, TMBIM6,
NBPF14, SNCAIP, RAB31, LIMA1, DLX5, PGM3, SEPTIN7, CSNK1A1, MOXD1, PRKD3, THOC2, DLX6, DCLRE1C, CAMK2D, TUBA1A, LDHB, SLC10A4, RPL7AP6, RNF180, ROBO2, CACNB2, ANXA5, FAM111A, MTSS1, LDHAL6CP,
CBX5, DDX3X, GNAI3, PTN, FAM110B, CHD1, FAUP2, SRSF6, CORO1C, REV3L, PTPRG, SEPTIN2, FZD3, RO60, UBA6, ZNF644, NUP107, SPRY1, TECRL, SRSF3, SOX6, PAICS, TMPO, FRMD5, ARHGEF6,
SLC1A3, NBPF10, NUSAP1, EPCIP, NONO, RP11-234B24.6, RHOJ, GPD1, TGIF1, SOS2, H2AZ1, FAM171B, HNRNPA3P11, BNIP2, RIMKLB, ZNF286A, RDH16, POGZ, CCNE2, SP4, ZGRF1, AP002962.1, ZFAND6, ARHGAP31, TEAD1,
RSPRY1, PHLDA1, ADAM9, SH3BGRL, PSPHP1, NEMP1, TMEM33, LDLRAD3, LEMD1, HFM1, POLR2B, DCX, RP11-98J23.2, NDC80, SF3B1, EIF4G2, ARL6IP1, GNB4, ALDH9A1, NUP43, PDGFRA, CPNE8, ZNF146, C18orf54, HMGN2,
CALU, FANCI, MORF4L1, MMP16, TFPI, CDK1, PSMB5, STIM2, PRPF40A, TLK1, FRYL, APOL4, HEATR5A, HMGB1, HIP1, WEE1, CHP1, WSB1, PAPOLA, TNC, WNK3, SRI, PSMA2, ELMOD2, KLF12,
STT3A, OR51A4, RFX3, PSMA4, RP11-500M8.7, IPO9, GPBP1, KIF11, ATOSA, RPL18P10, DYNLT1, PCMTD2, ZNF93, SPATA6, PRTFDC1, HSPE1-MOB4, TTK, CASK, ARID2, MMS22L, CHURC1-FNTB, RDX, ZNF117, HNMT, ARID1B,
CCDC88A, FOXN2, CREB1, SLC39A9, DCTN4, BROX, BRCA2, ZFHX4, CAPZA2, KDM5B, RANBP17, FNBP1L, NFIA, ALG10B, MPPED2, STMN1, MCOLN3, VN1R81P, SEMA6A, UBA3, ZFP3, SP3, ORC3, SRGAP2, SERINC5,
DMTF1, RIMOC1, COPB1, ECI2, DPF3, HAUS6, ZNF436, GDI2, SLC15A2, JMJD1C, B3GALT1, KLHL28, ITPRID2, LCORL, RPL7, CDH12P2, ECT2, TMEM41B, ZNF43, EIF3E, MAPK1IP1L, IQCF3, KITLG, CEP162, EIF4E,
BRIP1, HTRA4, EEF1DP5, VWA3B, ESCO2, PATE4, SUPT16H, RFX4, EIF1AY, ESD, BARD1, HMGN4, ALK, IFT81, SRP9, VTA1, RP11-460G11.2, BMPR1A, LNPK, WSCD1, RBBP4, DOCK7, TASOR, ANKFN1, TIGD1

Transcription factor: TCF12 (transcription factor 12)
